SETX (senataxin) (part 1 of 2)
Homo sapiens, GTRD 20.06

Method: at least one ChIP-seq meta-cluster of the factor in the promoter, -1000 to +100 bp from the transcription start site

Bound genes (3652):
AAAS, AAR2, AARS2, AARSD1, AATF, ABCA11P, ABCA15P, ABCA17P, ABCA2, ABCA3, ABCA5, ABCB10, ABCB9, ABCC3, ABHD10, ABHD12, ABHD14A, ABHD14A-ACY1, ABHD14B, ABHD4, ABRAXAS2, AC002310.2, AC003102.1, AC003982.1, AC004771.3,
AC004771.4, AC005332.4, AC005614.1, AC005921.2, AC005972.1, AC005972.3, AC006947.1, AC007250.1, AC007881.3, AC008403.3, AC008443.4, AC008686.1, AC008735.1, AC008738.1, AC008750.5, AC009126.1, AC009133.2, AC009163.7, AC009309.1, AC009720.1, AC010198.1, AC010271.2, AC010319.5, AC010327.5, AC010336.1,
AC010504.1, AC010654.1, AC010761.6, AC011005.4, AC011481.1, AC011500.3, AC012313.7, AC012358.3, AC013394.1, AC015795.1, AC015802.4, AC015802.5, AC015871.4, AC015936.2, AC016257.1, AC018761.2, AC020922.4, AC022509.4, AC022706.1, AC023389.1, AC023509.3, AC023790.2, AC024267.6, AC025262.1, AC026191.1,
AC026803.2, AC027288.1, AC027307.1, AC027601.3, AC067930.1, AC068205.2, AC068672.1, AC068831.6, AC069185.1, AC073263.2, AC073508.3, AC074032.1, AC074044.1, AC078846.1, AC078850.2, AC083843.2, AC083880.1, AC084018.1, AC087289.5, AC087388.1, AC090607.5, AC091045.1, AC091212.1, AC091271.1, AC092171.4,
AC092295.1, AC093512.1, AC093702.1, AC097532.2, AC098614.1, AC100793.2, AC103925.1, AC104389.2, AC106028.2, AC106028.4, AC106874.1, AC108693.2, AC112220.2, AC116025.2, AC118658.1, AC118754.2, AC118755.2, AC120024.1, AC127002.2, AC132872.1, AC132872.2, AC133550.3, AC134349.1, AC134682.1, AC135178.4,
AC138207.4, AC138512.1, AC139530.1, AC142472.1, AC144836.1, AC145207.2, AC145285.3, AC233992.1, AC233992.3, AC239800.2, AC243571.2, AC243585.2, AC243965.2, AC254629.1, AC254633.1, ACACA, ACAD10, ACADSB, ACBD3, ACBD4, ACCS, ACD, ACLY, ACO2, ACOT2,
ACOT7, ACOT8, ACOX1, ACP1, ACP6, ACSS2, ACTB, ACTMAP, ACTN4, ACVR1C, ACY1, ACYP1, AD000671.3, ADAM11, ADAM15, ADAMTS6, ADAMTSL5, ADAP2, ADARB1, ADAT1, ADCK5, ADGRL1, ADIPOR2, ADISSP, ADM,
ADNP, ADPGK, ADPGK-AS1, ADPRM, ADRA1D, ADRA2A, AEN, AF111167.1, AFMID, AFTPH, AGAP2-AS1, AGAP3, AGBL3, AGBL5, AGBL5-AS1, AGGF1, AGPAT5, AHCTF1, AHCYL2, AHNAK, AHSA2P, AIDA, AIMP2, AIP, AJ003147.2,
AJUBA, AK2, AKAP1, AKAP1-DT, AKAP11, AKAP13, AKAP3, AKAP9, AKR1B1, AKR1B10, AKR1B15, AKT1S1, AL022157.1, AL023803.3, AL031665.2, AL034428.1, AL109923.1, AL133396.2, AL139412.1, AL157834.1, AL158835.2, AL161640.1, AL161756.1, AL162311.3, AL162591.2,
AL163953.1, AL353708.3, AL353732.1, AL353801.3, AL353803.5, AL355075.4, AL356441.1, AL357793.2, AL360012.1, AL445584.2, AL449266.1, AL512625.2, AL583722.2, AL590867.1, AL591222.1, AL592071.1, AL627171.1, AL691403.2, ALAD, ALDH16A1, ALDH1A1, ALDH1L1, ALDH3A2, ALDOA, ALG11,
ALG5, ALKBH2, ALKBH5, ALOX15, ALOXE3, AMBRA1, AMD1, AMN1, AMN1-AS1, AMZ2P1, ANAPC2, ANAPC5, ANAPC7, ANK3, ANKHD1, ANKHD1-DT, ANKHD1-EIF4EBP3, ANKIB1, ANKMY2, ANKRD11, ANKRD17, ANKRD18B, ANKRD2, ANKRD26, ANKRD34A,
ANKRD42, ANKRD42-DT, ANKRD46, ANKS6, ANP32E, ANTKMT, ANXA1, ANXA2, ANXA6, AP000350.5, AP000769.2, AP000864.1, AP000936.1, AP001107.3, AP001160.3, AP003419.3, AP2A1, AP2B1, AP2S1, AP3B1, AP3D1, AP3S1, AP3S2, AP4M1, AP5M1,
APAF1, APBB2, APH1A, API5, APLP1, APOL2, APOOL, APPBP2, APTR, AQR, ARAF, ARAP1, AREL1, ARF6, ARHGAP11A, ARHGAP11B-DT, ARHGAP12, ARHGAP22, ARHGAP27, ARHGDIA, ARHGEF17, ARHGEF2, ARHGEF28, ARHGEF37, ARIH1,
ARL13B, ARL14EP, ARL2, ARL2-SNX15, ARL6IP1, ARMC7, ARMH3, ARPC1A, ARPC3, ARPC5, ARPIN, ARPIN-AP3S2, ARPP19, ARRB2, ARSK, ARV1, ASAP1, ASB16-AS1, ASB6, ASB7, ASH1L, ASH2L, ASNS, ASPH, ASPSCR1,
ASTILCS, ASTN2, ASXL1, ATAD3A, ATAD5, ATF5, ATF7, ATF7-NPFF, ATF7IP, ATF7IP2, ATG101, ATG12, ATG14, ATG16L1, ATG16L2, ATG2A, ATG3, ATIC, ATL1, ATL3, ATN1, ATP2A1-AS1, ATP2A3, ATP5F1B, ATP5MC1,
ATP5MC2, ATP5MC3, ATP5MF, ATP5MF-PTCD1, ATP5MJ, ATP5MK, ATP5PO, ATP6V0A1, ATP6V0D1, ATP6V1A, ATP6V1D, ATP6V1F, ATP6V1G2, ATP6V1G2-DDX39B, ATP6V1H, ATP7B, ATP8A1, ATRN, ATXN2L, ATXN7L1, ATXN7L3, ATXN7L3-AS1, ATXN7L3B, AXL, B3GALNT2,
B3GAT3, B4GALNT1, B4GALT1, B4GALT4, B9D1, B9D2, BACE1, BAG1, BANF1, BANP, BBC3, BBS1, BBS10, BBS5, BBS9, BCAR3, BCCIP, BCDIN3D-AS1, BCKDHA, BCL2L1, BCL2L12, BCL3, BECN1, BET1, BFAR,
BFSP1, BHMT, BIRC5, BLMH, BLOC1S1, BLTP2, BLVRB, BNC2-AS1, BNIP1, BOP1, BORCS7, BPGM, BPNT1, BPTF, BRAP, BRCA1, BRD9P1, BRF2, BRI3BP, BRIP1, BRMS1L, BROX, BRSK1, BSCL2, BTAF1,
BTBD18, BTF3, BTG1, BUB3, BUD31, BZW2, C10orf88, C10orf88B, C10orf90, C12orf60, C12orf76, C14orf93, C15orf40, C16orf46-AS1, C17orf75, C19orf12, C19orf33, C19orf47, C19orf53, C1D, C1orf105, C1orf35, C1orf74, C1QBP, C1QTNF1,
C1QTNF1-AS1, C1R, C1RL, C1RL-AS1, C1S, C20orf96, C22orf23, C2CD5, C2orf42, C5orf15, C7orf25, C8orf33, C8orf44, C8orf76, C9orf43, CABIN1, CACNA2D4, CALCOCO1, CALCOCO2, CALM1, CALM2, CALM3, CAMKMT, CAMSAP2, CAMTA2,
CANX, CAPN15, CAPN2, CAPNS1, CAPRIN2, CAPZA2, CARD8-AS1, CARNMT1, CARS2, CASC11, CASC3, CASKIN2, CATSPERG, CAV2, CAV2-DT, CBFA2T2, CBLL1, CBLL1-AS1, CBLN3, CBX5, CBX8, CCAR1, CCAR2, CCDC127, CCDC137,
CCDC146, CCDC150, CCDC163, CCDC171, CCDC174, CCDC191, CCDC30, CCDC43, CCDC47, CCDC57, CCDC59, CCDC83, CCDC86, CCDC9, CCN5, CCNB1, CCND3, CCNE1, CCNF, CCNJL, CCNK, CCNL1, CCNT1, CCT3, CCT4,
CCT6B, CCT7, CCZ1P1, CD2BP2, CD300LG, CD44, CD44-DT, CD68, CD72, CDC123, CDC14A, CDC25B, CDC26, CDC27, CDC6, CDCA3, CDCA4, CDCA5, CDH24, CDHR3, CDK1, CDK11B, CDK12, CDK13, CDK18,
CDK4, CDK5RAP1, CDK5RAP3, CDKL1, CDKL3, CDKL4, CDNF, CDR2L, CDS2, CDYL2, CEACAM1, CEACAM7, CEBPZOS, CENPL, CENPN, CENPP, CENPT, CEP128, CEP170, CEP250, CEP78, CEP95, CERS5, CES3, CFAP119,
CFAP36, CFAP418, CFAP54, CFAP58, CFAP58-DT, CFAP61, CFAP65, CHAC2, CHCHD2, CHCHD6, CHD1L, CHD2, CHD8, CHD9, CHIC1, CHLSN, CHMP1A, CHMP4A, CHMP5, CHMP7, CHORDC1, CHRNA7, CHRNB1, CHRNE, CHTOP,
CHURC1, CHURC1-FNTB, CIAO2A, CIAO3, CIAPIN1, CIB1, CIB2, CIB4, CIBAR1, CIC, CIDECP1, CIPC, CISD1, CISD3, CISTR, CIT, CKLF, CKLF-CMTM1, CKMT2-AS1, CKS1B, CLASP1, CLASP2, CLCC1, CLCF1, CLDN12,
CLDN23, CLDN7, CLHC1, CLIP1, CLIP2, CLK3, CLN3, CLNS1A, CLP1, CLPTM1, CLTA, CLTC, CLU, CLYBL, CMC1, CMC2, CNGA4, CNIH3, CNIH4, CNOT4, CNOT7, CNOT8, CNST, CNTD1, CNTNAP2,
COA1, COA3, COA4, COASY, COG1, COG2, COG6, COG8, COMMD1, COMMD2, COMMD3, COMMD3-BMI1, COMMD4, COMMD5, COPA, COPB2, COPB2-DT, COPS3, COPS5, COPZ1, COQ10A, COQ4, COQ5, COQ8A, COQ8B,
COQ9, CORO1C, CORO6, CORO7, COTL1, COX11, COX14, COX15, COX4I1, COX5A, COX6A1, COX7A2L, CP, CPB2-AS1, CPE, CPNE1, CPNE4, CPSF1, CPSF2, CPSF4, CPSF7, CRAT, CRBN, CREB3, CREB3L4,
CREBL2, CRHR1, CRISPLD1, CRKL, CRLF3, CROCCP2, CSAD, CSE1L, CSE1L-DT, CSHL1, CSK, CSMD3, CSNK1A1, CSNK1D, CSPP1, CSRNP1, CSTPP1, CTCF, CTDNEP1, CTR9, CTTN, CUEDC1, CUL3, CUL9, CUTA,
CUTC, CUX1, CWC25, CWF19L2, CYB561D2, CYB5D2, CYC1, CYCS, CYGB, CYP24A1, CYP2R1, CYREN, CYRIB, CYTH1, CYTH2, DAGLB, DARS2, DAXX, DBF4B, DBIL5P, DCAF12, DCAF13, DCAF6, DCAF7, DCAF8,
DCAKD, DCBLD2, DCP2, DCTN1, DCTN3, DCTN4, DCTN5, DDA1, DDB2, DDIT4, DDX11-AS1, DDX21, DDX23, DDX24, DDX25, DDX27, DDX31, DDX39A, DDX41, DDX42, DDX46, DDX47, DDX5, DDX51, DDX52,
DDX55, DDX56, DDX59, DDX59-AS1, DDX60L, DEAF1, DECR1, DECR2, DEDD, DEDD2, DEFB104A, DELE1, DENND1A, DENND1B, DENND3, DENND3-AS1, DENR, DEPTOR, DERL1, DESI2, DET1, DEXI, DGAT1, DHDDS, DHODH,
DHRS13, DHRS4-AS1, DHRS4L1, DHRS7, DHRS7B, DHX29, DHX33, DHX35, DHX40, DHX8, DHX9, DIAPH1, DKKL1, DLD, DMAC2, DMKN, DNA2, DNAAF19, DNAAF3, DNAAF5, DNAAF9, DNAJA3, DNAJB12, DNAJB9, DNAJC1,
DNAJC2, DNAJC25, DNAJC25-GNG10, DNAJC4, DNAJC7, DNASE1, DNASE1L2, DNM1L, DNMT3A, DNTTIP1, DOCK4, DOCK5, DPF2, DPH1, DPH3, DPM3, DPP8, DPP9, DPY19L3, DPY19L3-DT, DPYSL2, DRC7, DRG2, DST, DSTYK,
DTD1, DTL, DTWD1, DTX3L, DUS3L, DUSP14, DUSP16, DUSP3, DUX4L18, DVL2, DYNC1I2, DYNC2I1, DYNC2I2, DYNC2LI1, DYNLL1, DYRK1B, DZANK1, E2F4, E4F1, EAPP, EBAG9, ECD, ECH1, ECHDC1, ECHDC2,
EDAR, EDEM2, EDRF1, EDRF1-DT, EEF1D, EEF1G, EEF2K, EFCAB5, EFHC1, EFNA3, EFNB1, EFR3A, EFTUD2, EGLN3, EHD1, EHD2, EID2B, EIF1, EIF1AD, EIF2AK3-DT, EIF2B1, EIF2B4, EIF2D, EIF2S1, EIF2S2,
EIF3B, EIF3E, EIF3F, EIF3H, EIF4A1, EIF4A3, ELN, ELN-AS1, ELOF1, ELP5, EMC1, EMC10, EMC2, EMC4, EMC6, EMC7, EMC8, EME1, EMG1, EMG1-1, EML2, EMSY, EMSY-DT, ENDOG, ENDOV,
ENGASE, ENSA, ENSG00000105793, ENSG00000111671, ENSG00000111780, ENSG00000115239, ENSG00000116957, ENSG00000130703, ENSG00000140650, ENSG00000144455, ENSG00000158169, ENSG00000159239, ENSG00000175170, ENSG00000176700, ENSG00000180071, ENSG00000181222, ENSG00000182621, ENSG00000184220, ENSG00000186301, ENSG00000187534, ENSG00000188185, ENSG00000196295, ENSG00000203761, ENSG00000203804, ENSG00000204860,
ENSG00000206828, ENSG00000212127, ENSG00000213228, ENSG00000214546, ENSG00000215067, ENSG00000215154, ENSG00000215156, ENSG00000215158, ENSG00000215447, ENSG00000223473, ENSG00000223478, ENSG00000223503, ENSG00000224157, ENSG00000224366, ENSG00000224467, ENSG00000224505, ENSG00000224579, ENSG00000224897, ENSG00000225173, ENSG00000226211, ENSG00000226756, ENSG00000227036, ENSG00000227540, ENSG00000227543, ENSG00000228015,
ENSG00000228327, ENSG00000228393, ENSG00000228512, ENSG00000228624, ENSG00000228782, ENSG00000228903, ENSG00000228917, ENSG00000229388, ENSG00000229498, ENSG00000229582, ENSG00000230021, ENSG00000230157, ENSG00000230530, ENSG00000231304, ENSG00000231564, ENSG00000231909, ENSG00000232098, ENSG00000232104, ENSG00000233396, ENSG00000233448, ENSG00000234283, ENSG00000234494, ENSG00000234690, ENSG00000235021, ENSG00000235084,
ENSG00000235683, ENSG00000237126, ENSG00000237301, ENSG00000237854, ENSG00000237945, ENSG00000241146, ENSG00000241991, ENSG00000242073, ENSG00000244479, ENSG00000244573, ENSG00000244879, ENSG00000245322, ENSG00000245750, ENSG00000245768, ENSG00000245904, ENSG00000245910, ENSG00000246334, ENSG00000247324, ENSG00000247699, ENSG00000247735, ENSG00000247844, ENSG00000248105, ENSG00000248121, ENSG00000248275, ENSG00000248807,
ENSG00000248861, ENSG00000248925, ENSG00000249898, ENSG00000250222, ENSG00000250519, ENSG00000250666, ENSG00000250778, ENSG00000251537, ENSG00000251569, ENSG00000253172, ENSG00000253633, ENSG00000253669, ENSG00000253720, ENSG00000253819, ENSG00000253893, ENSG00000254583, ENSG00000254635, ENSG00000254678, ENSG00000254762, ENSG00000255104, ENSG00000255254, ENSG00000255339, ENSG00000255400, ENSG00000255439, ENSG00000255507,
ENSG00000255508, ENSG00000255663, ENSG00000255966, ENSG00000256028, ENSG00000256164, ENSG00000256206, ENSG00000256514, ENSG00000256566, ENSG00000256591, ENSG00000256861, ENSG00000256950, ENSG00000256966, ENSG00000257512, ENSG00000257830, ENSG00000258017, ENSG00000258101, ENSG00000258256, ENSG00000258311, ENSG00000258325, ENSG00000258417, ENSG00000258704, ENSG00000258924, ENSG00000258957, ENSG00000259060, ENSG00000259132,
ENSG00000259164, ENSG00000259349, ENSG00000259372, ENSG00000259522, ENSG00000259642, ENSG00000259687, ENSG00000259843, ENSG00000259943, ENSG00000260101, ENSG00000260173, ENSG00000260209, ENSG00000260219, ENSG00000260233, ENSG00000260342, ENSG00000260475, ENSG00000260498, ENSG00000260519, ENSG00000260669, ENSG00000260678, ENSG00000260774, ENSG00000260806, ENSG00000260851, ENSG00000260874, ENSG00000261348, ENSG00000261423,
ENSG00000261431, ENSG00000261575, ENSG00000261832, ENSG00000261886, ENSG00000262099, ENSG00000262633, ENSG00000262660, ENSG00000262728, ENSG00000262879, ENSG00000263293, ENSG00000263934, ENSG00000264070, ENSG00000264538, ENSG00000264545, ENSG00000264772, ENSG00000264920, ENSG00000264943, ENSG00000265342, ENSG00000266202, ENSG00000266929, ENSG00000267001, ENSG00000267002, ENSG00000267059, ENSG00000267110, ENSG00000267261,
ENSG00000267280, ENSG00000267321, ENSG00000267334, ENSG00000267446, ENSG00000267618, ENSG00000267737, ENSG00000267858, ENSG00000268889, ENSG00000269139, ENSG00000269859, ENSG00000270024, ENSG00000270316, ENSG00000270435, ENSG00000270673, ENSG00000271853, ENSG00000272086, ENSG00000272259, ENSG00000272459, ENSG00000272525, ENSG00000272556, ENSG00000272617, ENSG00000272645, ENSG00000272647, ENSG00000272663, ENSG00000272762,
ENSG00000272888, ENSG00000273129, ENSG00000273269, ENSG00000273297, ENSG00000273299, ENSG00000273345, ENSG00000273654, ENSG00000274322, ENSG00000274547, ENSG00000274760, ENSG00000274827, ENSG00000275406, ENSG00000276087, ENSG00000276763, ENSG00000276991, ENSG00000277041, ENSG00000277072, ENSG00000277460, ENSG00000277602, ENSG00000277782, ENSG00000278013, ENSG00000279035, ENSG00000279048, ENSG00000279063, ENSG00000279123,
ENSG00000279140, ENSG00000279253, ENSG00000279259, ENSG00000279362, ENSG00000279407, ENSG00000279539, ENSG00000279613, ENSG00000279708, ENSG00000279742, ENSG00000279799, ENSG00000279879, ENSG00000279886, ENSG00000279901, ENSG00000280022, ENSG00000280129, ENSG00000280132, ENSG00000280161, ENSG00000280177, ENSG00000280367, ENSG00000280400, ENSG00000280440, ENSG00000280607, ENSG00000280890, ENSG00000280893, ENSG00000281010,
ENSG00000281311, ENSG00000282501, ENSG00000282682, ENSG00000282836, ENSG00000283196, ENSG00000283332, ENSG00000283549, ENTPD6, ENTR1, EPB41L4A, EPC1, EPC1-AS1, EPDR1, EPM2AIP1, EPRS1, ERAL1, ERCC1, ERCC6, ERCC6L2, ERCC6L2-AS1, ERG28, ERGIC1, ERH, ERLN, ERMP1,
ESF1, ESPL1, ESR2, ETFA, ETFB, ETV4, EVI5L, EVPL, EXD2, EXOC2, EXOC3L1, EXOC3L4, EXOC5, EXOC6B, EXOC8, EXOSC3, EXOSC4, EXOSC5, EXOSC8, EXT1, FA2H, FAAP100, FABP5P3, FADD, FADS1,
FADS2, FAH, FALEC, FAM110A, FAM114A2, FAM117A, FAM133B, FAM149B1, FAM161A, FAM162A, FAM169BP, FAM185A, FAM187A, FAM193B, FAM199X, FAM219B, FAM220A, FAM222B, FAM227B, FAM228B, FAM234A, FAM24B, FAM3A, FAM66C, FAM90A10P,
FAM91A1, FAN1, FANCD2, FANCG, FANCI, FANCL, FANK1, FASTKD1, FASTKD4, FASTKD5, FBF1, FBL, FBXL19, FBXL6, FBXO17, FBXO24, FBXO31, FBXW11, FCF1, FCHO1, FDFT1, FDXR, FEM1B, FEN1, FGD6,
FHIP1B, FHOD1, FITM2, FKBP10, FKBP1A, FLAD1, FLII, FLJ30679, FLNC-AS1, FLRT3, FLYWCH1, FMC1, FMC1-LUC7L2, FNBP4, FO704657.1, FOXA3, FPGS, FRA10AC1, FRG1HP, FRMD4B, FRMD8, FSTL5, FTCD, FTL, FTO,
FTSJ3, FUCA1, FUS, FUZ, FXYD5, FZD3, G3BP2, G6PC3, GABARAP, GABPB1, GABRB3, GAGE13, GALK1, GALNT12, GAPDH, GAPVD1, GAR1, GAR1-DT, GARIN5A, GARNL3, GARS1, GAS5, GATC, GBA1, GBF1,
GCC1, GCDH, GCFC2, GCNT3, GCSH, GDE1, GDF5, GDF9, GEMIN6, GFAP, GFER, GFI1B, GFM2, GGA3, GGNBP2, GH1, GHDC, GHRHR, GIHCG, GIN1, GINS4, GIT1, GIT2, GLB1, GLCE,
GLI1, GLI4, GLIS2, GLTPD2, GMCL1, GNA12, GNA13, GNPTAB, GNS, GOLGA5, GOLGA6A, GOLGA7, GOLGA8B, GOLPH3, GOLPH3L, GON7, GORAB, GORAB-AS1, GOSR1, GOSR2, GOT1, GOT1-DT, GOT2, GPAA1, GPAM,
GPATCH2L, GPHRA, GPHRB, GPI, GPN2, GPN3, GPR137, GPR137B, GPR137C, GPR19, GPR37, GPRC5B, GPRC5C, GPRC5D-AS1, GPRIN2, GRAMD1A, GRAMD4P3, GRB2, GRIN2A, GRK6, GRN, GRPEL2, GRWD1, GSAP, GSDMD,
GSDME, GSK3A, GSK3B-DT, GSS, GSTA4, GSTO2, GSTZ1, GTF2H3, GTF2I, GTF2I-AS1, GTF3C4, GTF3C5, GTF3C6, GTPBP3, GTPBP8, GYS1, H1-9P, H2AC17, H2AZ2, H2AZ2-DT, H2BC17, H3-3B, H3C12, H4C16, HAGH,
HAS2, HAS2-AS1, HASPIN, HAUS4, HAUS5, HAUS5-DT, HAUS6, HAVCR2, HAX1, HBM, HBP1, HBS1L, HCFC1, HCFC1R1, HCFC2, HDAC5, HDGF, HDHD5, HDHD5-AS1, HDLBP, HEATR1, HEATR5A, HEATR5A-DT, HECTD3, HELQ,
HERC5, HERPUD2, HEXD, HEXIM2, HEXIM2-AS2, HGH1, HIBADH, HIBCH, HID1, HIF1AN, HILPDA, HINT1, HINT2, HIRIP3, HJV, HM13, HM13-AS1, HMGB1, HMGB3P22, HMGXB3, HMMR, HMOX2, HNF1A-AS1, HNF1B, HNRNPA1,
HNRNPAB, HNRNPH1, HNRNPH3, HNRNPK, HNRNPL, HNRNPUL1, HOMER1, HOMER2, HOMEZ, HOXB6, HOXB9, HOXC13, HP1BP3, HRCT1, HS3ST3B1, HSD17B12, HSD17B14, HSD17B4, HSF1, HSP90B1, HSPA14, HSPA1A, HSPA1B, HSPA1L, HSPA5,
HSPA5-DT, HSPA9, HSPB1, HSPB6, HSPB9, HTD2, HTR7P1, IARS1, ID1, IDH3A, IDI1, IFI27L1, IFITM3, IFNGR1, IFRD1, IFT122, IFT172, IFT20, IFT38, IFT56, IGF1R, IGF2BP1, IGHV3-32, IK, IKBIP,
IKBKE, IKZF5, IL20, IL23A, IL34, IL4I1, IL5, IL6R, IMMT, IMP3, IMPDH1, INAFM1, ING3, INO80E, INPP5K, INSL4, INTS10, INTS2, INTS3, INTS4, INTS5, INTS7, INTS8, INTU, IPO11,
IPO4, IRF2BP1, IRF3, IRGQ, ISG20, ISG20L2, ISL2, ISLR2, ISOC2, ITFG2, ITFG2-AS1, ITGA3, ITGA5, ITGA7, ITGAE, ITGB1, ITGB1-DT, ITGB4, ITK, ITPK1, ITPR1, ITPR1-DT, IZUMO1, JAK2, JKAMP,
JMJD4, JOSD2, JRK, JTB, JUP, KANSL1, KANSL1-AS1, KAT14, KAT2A, KAT5, KAT7, KATNBL1, KAZALD1, KAZALD1-DT, KBTBD4, KCNC3, KCNIP2-AS1, KCNN3, KCNV1, KCTD13, KCTD14, KCTD16, KCTD5, KDM2A, KDM3A
